Organism: Candida albicans SC5314
Source: Gene Ontology annotations
Aspect: molecular function
Evidence codes: IEA electronic annotation

Genes annotated directly (1):
- CDC19 (pyruvate kinase): enables, IEA

GO term: potassium ion binding
Binding to a potassium ion (K+).
Identifier: GO:0030955
Synonyms: K ion binding
Parent terms: is a alkali metal ion binding
